Organism: Homo sapiens
Source: Harmonizome dataset Tabula Sapiens Gene-Cell Associations
Set type: cell type
Association: gene-cell type associations by differential expression of gene across cell types
Measurement: gene expression by RNA-seq

Genes (100):
- CMA1 (chymase 1)
- CTSG (cathepsin G)
- SLC18A2 (solute carrier family 18 member A2)
- TPSAB1 (tryptase alpha/beta 1)
- KIT (KIT proto-oncogene, receptor tyrosine kinase)
- SLC8A3 (solute carrier family 8 member A3)
- ERVFRD-1 (endogenous retrovirus group FRD member 1, envelope)
- TPSD1 (tryptase delta 1)
- HPGDS (hematopoietic prostaglandin D synthase)
- TTN (titin)
- PRPS2 (phosphoribosyl pyrophosphate synthetase 2)
- TPM1 (tropomyosin 1)
- HACD1 (3-hydroxyacyl-CoA dehydratase 1)
- NAPSA (napsin A aspartic peptidase)
- AREG (amphiregulin)
- GCSAML (germinal center associated signaling and motility like)
- NREP (neuronal regeneration related protein)
- HBA2 (hemoglobin subunit alpha 2)
- GSTM3 (glutathione S-transferase mu 3)
- KHK (ketohexokinase)
- AMY2B (amylase alpha 2B)
- ADCYAP1 (adenylate cyclase activating polypeptide 1)
- ZNF445 (zinc finger protein 445)
- CSTB (cystatin B)
- MYL4 (myosin light chain 4)
- TCAP (titin-cap)
- ENPP3 (ectonucleotide pyrophosphatase/phosphodiesterase 3)
- SLC45A3 (solute carrier family 45 member 3)
- PBLD (phenazine biosynthesis like protein domain containing)
- APOC1 (apolipoprotein C1)
- SLC25A4 (solute carrier family 25 member 4)
- CNFN (cornifelin)
- LAPTM4B (lysosomal protein transmembrane 4 beta)
- CRYZ (crystallin zeta)
- ACP5 (acid phosphatase 5, tartrate resistant)
- MAOB (monoamine oxidase B)
- MLLT11 (MLLT11 transcription factor 7 cofactor)
- NAV1 (neuron navigator 1)
- PFKP (phosphofructokinase, platelet)
- AKR1B1 (aldo-keto reductase family 1 member B)
- EMC10 (ER membrane protein complex subunit 10)
- MACROD2 (mono-ADP ribosylhydrolase 2)
- IL33R (interleukin 33 receptor)
- LPCAT1 (lysophosphatidylcholine acyltransferase 1)
- TMOD1 (tropomodulin 1)
- CMBL (carboxymethylenebutenolidase homolog)
- CRYL1 (crystallin lambda 1)
- SLC3A1 (solute carrier family 3 member 1)
- PM20D1 (peptidase M20 domain containing 1)
- KCNH2 (potassium voltage-gated channel subfamily H member 2)
- GCHFR (GTP cyclohydrolase I feedback regulator)
- FADS2 (fatty acid desaturase 2)
- PPP1R12B (protein phosphatase 1 regulatory subunit 12B)
- FDX1 (ferredoxin 1)
- ISYNA1 (inositol-3-phosphate synthase 1)
- C1QB (complement C1q B chain)
- MARCO (macrophage receptor with collagenous structure)
- CDK15 (cyclin dependent kinase 15)
- ECHDC3 (enoyl-CoA hydratase domain containing 3)
- FABP3 (fatty acid binding protein 3)
- PRICKLE1 (prickle planar cell polarity protein 1)
- MDH1 (malate dehydrogenase 1)
- AQP8 (aquaporin 8)
- SC5D (sterol-C5-desaturase)
- SLC27A2 (solute carrier family 27 member 2)
- CCDC141 (coiled-coil domain containing 141)
- TET1 (tet methylcytosine dioxygenase 1)
- LYPD3 (LY6/PLAUR domain containing 3)
- CAPN3 (calpain 3)
- MYH11 (myosin heavy chain 11)
- SDK2 (sidekick cell adhesion molecule 2)
- PDLIM5 (PDZ and LIM domain 5)
- ACOT7 (acyl-CoA thioesterase 7)
- SHMT1 (serine hydroxymethyltransferase 1)
- GATA2 (GATA binding protein 2)
- QPRT (quinolinate phosphoribosyltransferase)
- TPM2 (tropomyosin 2)
- TESC (tescalcin)
- GDF15 (growth differentiation factor 15)
- MEIS2 (Meis homeobox 2)
- CADPS (calcium dependent secretion activator)
- CCDC28B (coiled-coil domain containing 28B)
- FASN (fatty acid synthase)
- FTL (ferritin light chain)
- TRIM24 (tripartite motif containing 24)
- CKM (creatine kinase, M-type)
- CFAP54 (cilia and flagella associated protein 54)
- KRT1 (keratin 1)
- S100A9 (S100 calcium binding protein A9)
- ITGA2B (integrin subunit alpha 2b)
- APOE (apolipoprotein E)
- MYH10 (myosin heavy chain 10)
- RIMKLA (ribosomal modification protein rimK like family member A)
- SEC61A2 (SEC61 translocon subunit alpha 2)
- C1QA (complement C1q A chain)
- SUCLG1 (succinate-CoA ligase GDP/ADP-forming subunit alpha)
- TTC38 (tetratricopeptide repeat domain 38)
- SIGLEC6 (sialic acid binding Ig like lectin 6)
- LACTB2 (lactamase beta 2)
- ETNK2 (ethanolamine kinase 2)

Gene set: Lymph_Node-mast cell
mast cell from lymph node associated with CL_0000097 (Tabula Sapiens)
